Disease: Bile acid malabsorption
Species: Homo sapiens
Database: DisGeNET, all sources
UMLS: C2747802
Class: Disease or Syndrome

Score below 0.1, mostly text-mined (9):
- SLC10A2 (solute carrier family 10 member 2)
- EGFR (epidermal growth factor receptor)
- INS (insulin)
- PPARA (peroxisome proliferator activated receptor alpha)
- FGF19 (fibroblast growth factor 19)
- DESI1 (desumoylating isopeptidase 1)
- CHPT1 (choline phosphotransferase 1)
- DHDDS (dehydrodolichyl diphosphate synthase subunit)
- SLC35G1 (solute carrier family 35 member G1)
